microRNA set: mir-132
Organism: Rattus norvegicus
Source: miEAA, miRBase Family precursor

microRNAs (2):
rno-mir-132 rno-mir-212
